GO term: ovarian follicle development
Species: Homo sapiens
Database: Gene Ontology annotations
Description: The process whose specific outcome is the progression of the ovarian follicle over time, from its formation to the mature structure.
Identifier: GO:0001541
Parent terms: is a animal gross anatomical part developmental process; part of female gonad development
Child terms with annotated genes: primary ovarian follicle growth (1); preantral ovarian follicle growth (2); antral ovarian follicle growth (5); follicle-stimulating hormone signaling pathway (3)
Aspect: biological process
Evidence codes: IBA biological aspect of ancestor; IDA direct assay; IEA electronic annotation; IGI genetic interaction; IMP mutant phenotype; ISS sequence or structural similarity; NAS non-traceable author statement; TAS traceable author statement

Genes annotated directly (19):
- VEGFA (vascular endothelial growth factor A): involved in, ISS
- FOXL2 (forkhead box L2): involved in, IMP PMID:12161610; ISS
- INHBA (inhibin subunit beta A): involved in, IGI with UniProtKB:Q04999 PMID:10932194; NAS PMID:9166111
- AMH (anti-Mullerian hormone): involved in, ISS
- INHBB (inhibin subunit beta B): involved in, NAS PMID:12790766
- ANG (angiogenin): involved in, NAS PMID:12770725
- CYP19A1 (cytochrome P450 family 19 subfamily A member 1): involved in, IDA PMID:30541132
- LHCGR (luteinizing hormone/choriogonadotropin receptor): involved in, IBA
- LHB (luteinizing hormone subunit beta): involved in, IBA
- EIF2B4 (eukaryotic translation initiation factor 2B subunit delta): involved in, IMP PMID:15507143
- AKAP8 (A-kinase anchoring protein 8): involved in, IDA PMID:29397057; IDA (part of ovarian follicle development) PMID:29397057
- EIF2B5 (eukaryotic translation initiation factor 2B subunit epsilon): involved in, IMP PMID:15507143
- GNAS (GNAS complex locus): involved in, TAS PMID:36720854
- SOD1 (superoxide dismutase 1): involved in, ISS
- CGA (glycoprotein hormones, alpha polypeptide): involved in, NAS PMID:35002517
- FSHR (follicle stimulating hormone receptor): involved in, NAS PMID:35002517
- INHA (inhibin subunit alpha): involved in, NAS PMID:9166111; IEA
- EIF2B2 (eukaryotic translation initiation factor 2B subunit beta): involved in, IMP PMID:15507143
- FSHB (follicle stimulating hormone subunit beta): involved in, NAS PMID:35002517; IBA

Genes annotated directly: involved in, IEA (8):
- MMP19 (matrix metallopeptidase 19)
- KITLG (KIT ligand)
- NPR2 (natriuretic peptide receptor 2)
- MMP14 (matrix metallopeptidase 14)
- NPPC (natriuretic peptide C)
- SMAD4 (SMAD family member 4)
- CTNNA1 (catenin alpha 1)
- MMP2 (matrix metallopeptidase 2)

Genes annotated directly: involved in, ISS; IEA (4):
CEBPB, KIT, LSM14B, ZNF830

Complexes and other annotated entities (1):
- Follicle Stimulating Hormone, type 1 receptor complex: involved in, NAS PMID:35002517

Further genes annotated to more specific terms (4):
NR5A2, EREG, BMPR1B, TNFAIP6
